# Craniofacial dystonia

Organism: Homo sapiens
Source: Human Phenotype Ontology gene annotations

A form of focal dystonia affecting the face and especially the jaw that is induced by the act of speaking. It is an involuntary contraction of the masticatory muscles, resulting in dysarthria or dysphagia.

Genes with this phenotype in their diseases (14):
- CIZ1 (CDKN1A interacting zinc finger protein 1): Adult-onset cervical dystonia, DYT23 type (ORPHA:420492, frequent)
- KMT2B (lysine methyltransferase 2B): dystonia 28, childhood-onset (OMIM:617284)
- VAC14 (VAC14 component of PIKFYVE complex): striatonigral degeneration, childhood-onset (OMIM:617054)
- AOPEP (aminopeptidase O (putative)): dystonia 31 (OMIM:619565, 2/5)
- ATP1A3 (ATPase Na+/K+ transporting subunit alpha 3): Rapid-onset dystonia-parkinsonism (ORPHA:71517, frequent)
- NDUFA6 (NADH:ubiquinone oxidoreductase subunit A6): mitochondrial complex I deficiency, nuclear type 33 (OMIM:618253, 1/4)
- THAP1 (THAP domain containing 1): Primary dystonia, DYT6 type (ORPHA:98806, occasional)
- REEP1 (receptor accessory protein 1): spinal muscular atrophy, distal, autosomal recessive, 6 (OMIM:620011, 1/1)
- SLC19A3 (solute carrier family 19 member 3): biotin-responsive basal ganglia disease (OMIM:607483)
- MECR (mitochondrial trans-2-enoyl-CoA reductase): dystonia, childhood-onset, with optic atrophy and basal ganglia abnormalities (OMIM:617282, 3/7); MEPAN syndrome (ORPHA:508093, frequent)
- DONSON (DNA replication fork stabilization factor DONSON): Meier-Gorlin syndrome 10 (OMIM:621528, 1/1)
- CP (ceruloplasmin): Aceruloplasminemia (ORPHA:48818, occasional)
- GNAL (G protein subunit alpha L): Autosomal dominant focal dystonia, DYT25 type (ORPHA:329466, frequent)
- AARS1 (alanyl-tRNA synthetase 1): trichothiodystrophy 8, nonphotosensitive (OMIM:619691, 1/2)

Further genes annotated to more specific terms (125):
ACTA1, AFG3L2, ALG9, ALS2, ANO3, ATN1, ATP13A2, B3GALT6, C19orf12, CACNA1A, CDK10, CEP85L, CHN1, COASY, COL12A1, COL25A1, COL6A1, COL6A2, COL6A3, COLEC11, COX18, COX20, CPLX1, CYP1B1, DCAF17,
DDC, DRD2, DRD5, ERLIN1, FGFR2, FGFR3, FLI1, FOXP2, FTL, FUS, GCH1, GDAP2, GNE, GRIK2, HK1, HPCA, HSPG2, IMPDH2, ITGA7, KCNC3, KCNK3, KCNN2, KCTD17, KDM6B, KIF1C,
KIF21A, LTBP2, MAFB, MAPT, MYF5, MYOC, NAA10, NAXE, NEK9, NGLY1, NKX6-2, NR4A2, PANK2, PARK7, PCGF2, PGBD5, PHLDB1, PHOX2A, PNKD, POLR1B, POLR1C, POLR1D, PRDX3, PRKAR1B, PRKRA,
PRRT2, RNF170, RNU2-2, ROBO3, SALL4, SCN8A, SCP2, SGCE, SIGMAR1, SLC39A14, SLC6A3, SORD, SOX10, SPG11, SPTBN1, SPTLC1, SPTLC2, STARD7, SUPT16H, SYNE1, SYNGAP1, TACSTD2, TAF1, TARDBP, TBC1D24,
TBP, TCOF1, TEK, TGFB2, TGM6, TIMM8A, TMEM151A, TOR1A, TRMT2B, TRPM3, TRPV4, TSPOAP1, TUBA1A, TUBB2B, TUBB3, TUBB4A, TWIST1, UBAP2L, UBQLN2, UGGT1, VPS11, VPS13A, VPS13D, VPS16, ZNF142

Identifier: HP:0012179
Synonyms: Abnormal craniofacial muscle tone
Parent terms: is a Focal dystonia
Child terms with annotated genes: Torticollis (96); Blepharospasm (42); Oromandibular dystonia (30); Lingual dystonia (5)
